Transcription factor: FHL1 (Fhl1p)
Species: Saccharomyces cerevisiae
Database: TFLink, small-scale evidence

Targets (15):
- RNR1 (ribonucleotide-diphosphate reductase subunit RNR1): array technology/partial DNA sequence identification by hybridization,chromatin immunoprecipitation assay,quantitative reverse transcription pcr [Yeastract]; PMID 28495531, 24170807
- RPL28 (60S ribosomal protein uL15 RPL28): array technology/partial DNA sequence identification by hybridization,chromatin immunoprecipitation array,chromatin immunoprecipitation assay,electrophoretic mobility shift assay [Yeastract]; PMID 15692568, 12399584, 20231876, 17646381, 15343339, 28495531 and 5 more
- RPL30 (60S ribosomal protein eL30 RPL30): chromatin immunoprecipitation array,chromatin immunoprecipitation assay,northern blot,reverse transcription pcr [GTRD,Yeastract]; PMID 15692568, 15620355, 12399584, 20231876, 17646381, 15343339 and 7 more
- RAS2 (Ras family GTPase RAS2): array technology/partial DNA sequence identification by hybridization,chromatin immunoprecipitation array,northern blot [Yeastract]; PMID 15692568, 12399584, 20231876, 15343339, 16402205, 24170807
- RPL4B (60S ribosomal protein uL4 RPL4B): chromatin immunoprecipitation array,chromatin immunoprecipitation assay,reverse transcription pcr [Yeastract]; PMID 12399584, 20231876, 17646381, 15343339, 27016735, 24170807 and 3 more
- RPL9A (60S ribosomal protein uL6 RPL9A): chromatin immunoprecipitation array,chromatin immunoprecipitation assay,reverse transcription pcr [GTRD,Yeastract]; PMID 12399584, 20231876, 17646381, 15343339, 15616569, 27924024 and 3 more
- ASC1 (40S ribosomal protein RACK1 ASC1): chromatin immunoprecipitation array,northern blot [Yeastract]; PMID 12399584, 20231876, 15343339, 16402205, 24170807
- RPS22B (40S ribosomal protein uS8 RPS22B): array technology/partial DNA sequence identification by hybridization,chromatin immunoprecipitation array,chromatin immunoprecipitation assay,reverse transcription pcr [Yeastract]; PMID 15692568, 12399584, 20231876, 17646381, 15343339, 27016735 and 4 more
- RPS23B (40S ribosomal protein uS12 RPS23B): array technology/partial DNA sequence identification by hybridization,chromatin immunoprecipitation array,chromatin immunoprecipitation assay,electrophoretic mobility shift assay [Yeastract]; PMID 12399584, 20231876, 17646381, 15343339, 28495531, 27016735 and 3 more
- RPP1A (ribosomal protein P1 RPP1A): chromatin immunoprecipitation assay,reverse transcription pcr [Yeastract]; PMID 26385964, 27016735, 24170807
- MUP3 (Mup3p): array technology/partial DNA sequence identification by hybridization,quantitative reverse transcription pcr [Yeastract]; PMID 28495531, 24170807
- RPS28B (40S ribosomal protein eS28 RPS28B): array technology/partial DNA sequence identification by hybridization,chromatin immunoprecipitation array,electrophoretic mobility shift assay [Yeastract]; PMID 12399584, 15343339, 28495531, 27016735, 24170807, 15616568
- SFG1 (Sfg1p): array technology/partial DNA sequence identification by hybridization,quantitative reverse transcription pcr [Yeastract]; PMID 15692568, 28495531, 24170807
- RNR3 (ribonucleotide-diphosphate reductase subunit RNR3): chromatin immunoprecipitation assay,quantitative reverse transcription pcr [Yeastract]; PMID 28495531, 24170807
- RPL8B (60S ribosomal protein eL8 RPL8B): chromatin immunoprecipitation array,chromatin immunoprecipitation assay,reverse transcription pcr [GTRD,Yeastract]; PMID 12399584, 17646381, 15343339, 27016735, 27924024, 24170807 and 1 more
